Organism: Homo sapiens
Source: Enrichr library Enrichr Libraries Most Popular Genes
Set type: genes that appear most often in gene set libraries or data types
Resource: http://amp.pharm.mssm.edu/Enrichr

Up-regulated or higher (106):
- AKAP12 (A-kinase anchoring protein 12)
- ALDH1A3 (aldehyde dehydrogenase 1 family member A3)
- AREG (amphiregulin)
- ATF3 (activating transcription factor 3)
- BHLHE40 (basic helix-loop-helix family member e40)
- BTG2 (BTG anti-proliferation factor 2)
- CCL2 (C-C motif chemokine ligand 2)
- CCL20 (C-C motif chemokine ligand 20)
- CCN1 (cellular communication network factor 1)
- CCN2 (cellular communication network factor 2)
- CCND1 (cyclin D1)
- CD55 (CD55 molecule (Cromer blood group))
- CDKN1A (cyclin dependent kinase inhibitor 1A)
- CFB (complement factor B)
- CHI3L1 (chitinase 3 like 1)
- CXCL1 (C-X-C motif chemokine ligand 1)
- CXCL10 (C-X-C motif chemokine ligand 10)
- CXCL11 (C-X-C motif chemokine ligand 11)
- CXCL8 (C-X-C motif chemokine ligand 8)
- DLK1 (delta like non-canonical Notch ligand 1)
- DUSP2 (dual specificity phosphatase 2)
- DUSP4 (dual specificity phosphatase 4)
- DUSP5 (dual specificity phosphatase 5)
- DUSP6 (dual specificity phosphatase 6)
- EGR1 (early growth response 1)
- EGR2 (early growth response 2)
- EGR3 (early growth response 3)
- EIF5A (eukaryotic translation initiation factor 5A)
- EMP1 (epithelial membrane protein 1)
- EPHA2 (EPH receptor A2)
- EREG (epiregulin)
- F2RL1 (F2R like trypsin receptor 1)
- F3 (coagulation factor III, tissue factor)
- FABP5 (fatty acid binding protein 5)
- FOS (Fos proto-oncogene, AP-1 transcription factor subunit)
- FOSB (FosB proto-oncogene, AP-1 transcription factor subunit)
- FOSL1 (FOS like 1, AP-1 transcription factor subunit)
- G0S2 (G0/G1 switch 2)
- GBP1 (guanylate binding protein 1)
- GDF15 (growth differentiation factor 15)
- GEM (GTP binding protein overexpressed in skeletal muscle)
- GLIPR1 (GLI pathogenesis related 1)
- GPRC5A (G protein-coupled receptor class C group 5 member A)
- HBEGF (heparin binding EGF like growth factor)
- ICAM1 (intercellular adhesion molecule 1)
- IER2 (immediate early response 2)
- IER3 (immediate early response 3)
- IL32 (interleukin 32)
- INHBA (inhibin subunit beta A)
- IRF1 (interferon regulatory factor 1)
- ISG20 (interferon stimulated exonuclease gene 20)
- JUN (Jun proto-oncogene, AP-1 transcription factor subunit)
- JUNB (JunB proto-oncogene, AP-1 transcription factor subunit)
- KDM5D (lysine demethylase 5D)
- KLF10 (KLF transcription factor 10)
- KLF4 (KLF transcription factor 4)
- KLF6 (KLF transcription factor 6)
- LAMC2 (laminin subunit gamma 2)
- LIF (LIF interleukin 6 family cytokine)
- MAFF (MAF bZIP transcription factor F)
- MCL1 (MCL1 apoptosis regulator, BCL2 family member)
- MIR22HG (MIR22 host gene)
- MYC (MYC proto-oncogene, bHLH transcription factor)
- NR4A1 (nuclear receptor subfamily 4 group A member 1)
- NR4A2 (nuclear receptor subfamily 4 group A member 2)
- NR4A3 (nuclear receptor subfamily 4 group A member 3)
- ODC1 (ornithine decarboxylase 1)
- PDE4B (phosphodiesterase 4B)
- PHLDA1 (pleckstrin homology like domain family A member 1)
- PHLDA2 (pleckstrin homology like domain family A member 2)
- PLAT (plasminogen activator, tissue type)
- PLAU (plasminogen activator, urokinase)
- PLAUR (plasminogen activator, urokinase receptor)
- PMAIP1 (phorbol-12-myristate-13-acetate-induced protein 1)
- RCAN1 (regulator of calcineurin 1)
- RGCC (regulator of cell cycle)
- RGS1 (regulator of G protein signaling 1)
- S100A2 (S100 calcium binding protein A2)
- SDC4 (syndecan 4)
- SERPINA1 (serpin family A member 1)
- SERPINE1 (serpin family E member 1)
- SFN (stratifin)
- SGK1 (serum/glucocorticoid regulated kinase 1)
- SIK1 (salt inducible kinase 1)
- SLC20A1 (solute carrier family 20 member 1)
- SMAD3 (SMAD family member 3)
- SOD2 (superoxide dismutase 2)
- SOX9 (SRY-box transcription factor 9)
- SPRY2 (sprouty RTK signaling antagonist 2)
- SRGN (serglycin)
- STC1 (stanniocalcin 1)
- STK17A (serine/threonine kinase 17a)
- TAP1 (transporter 1, ATP binding cassette subfamily B member)
- TCIM (transcriptional and immune response regulator)
- TFPI2 (tissue factor pathway inhibitor 2)
- THBS1 (thrombospondin 1)
- TICAM1 (TIR domain containing adaptor molecule 1)
- TM4SF1 (transmembrane 4 L six family member 1)
- TNFAIP3 (TNF alpha induced protein 3)
- TNFAIP6 (TNF alpha induced protein 6)
- TNFRSF10B (TNF receptor superfamily member 10b)
- TNFRSF12A (TNF receptor superfamily member 12A)
- TNFSF10 (TNF superfamily member 10)
- TRIB1 (tribbles pseudokinase 1)
- VEGFA (vascular endothelial growth factor A)
- ZFP36 (ZFP36 zinc finger CCCH-type)

Down-regulated or lower (109):
ACKR3 ADD3 AGR2 AHNAK2 AKR1B10 AKR1C3 ALDH2 ANXA4 APOD ASPN BEX1 BLNK C14orf132 CA12 CAMK2N1 CD24 CDH1 CFD CLU COL11A1 COL4A5 CPD CPE CRABP2 CRIP1
CX3CR1 CXCL12 CYP4B1 DCN DDIT4 DKK1 DLK1 EIF1AY EIF5A EPHX1 FABP4 FN1 GABRP GALNT12 GAS1 GATM GLUL GNAS GPM6B GPNMB GPX3 H2AC6 HBB HMG20B HOXA5
HOXC6 HPGD ID1 IGL KDM5D KRT19 KRT5 LAMP5 LTF MAGEA3 MAP7 MFAP5 MGP NDRG2 NEAT1 NFATC3 NR2F2 NUPR1 OLFML3 PBX1 PEG10 PEG3 PEX11A PFN2 PIK3R1
PPP1R3C PRKAR2B PROM1 PTN RARRES1 RNASE1 RRAGD S100A8 S100A9 S100P SCD SCGB1D2 SCGB2A1 SCGB2A2 SCNN1A SDC1 SELENOP SFN SLC5A6 SPINK1 SULT1A1 SYBU TCN1 TFF1 TMT1A
TNFSF10 TPD52L1 TRAK2 TSC22D3 TXNIP UBQLN2 VCAN VTCN1 YWHAE

Gene list: LINCS L1000 Ligand Perturbations
